microRNA set: ZNF805
Species: Homo sapiens
Database: miEAA, miRTarBase mature

microRNAs (114):
- hsa-miR-4764-3p
- hsa-miR-187-5p
- hsa-miR-5687
- hsa-miR-4433a-3p
- hsa-miR-3123
- hsa-miR-4311
- hsa-miR-6893-5p
- hsa-miR-6516-5p
- hsa-miR-3689d
- hsa-miR-650
- hsa-miR-1910-3p
- hsa-miR-548c-3p
- hsa-miR-548ah-5p
- hsa-miR-4653-3p
- hsa-miR-4802-5p
- hsa-miR-5571-5p
- hsa-miR-425-5p
- hsa-miR-93-5p
- hsa-miR-520c-3p
- hsa-miR-6884-5p
- hsa-miR-5197-5p
- hsa-miR-4756-3p
- hsa-miR-1292-3p
- hsa-miR-6844
- hsa-miR-1286
- hsa-miR-1914-3p
- hsa-miR-4649-3p
- hsa-miR-5586-3p
- hsa-miR-3935
- hsa-miR-3612
- hsa-miR-106a-5p
- hsa-miR-3929
- hsa-miR-520b-3p
- hsa-miR-4768-3p
- hsa-miR-183-5p
- hsa-miR-6740-3p
- hsa-miR-4773
- hsa-miR-376a-2-5p
- hsa-miR-423-5p
- hsa-miR-519d-3p
- hsa-miR-3184-5p
- hsa-miR-31-5p
- hsa-miR-4468
- hsa-miR-7158-3p
- hsa-miR-520e-3p
- hsa-miR-302d-3p
- hsa-miR-142-5p
- hsa-miR-222-3p
- hsa-miR-455-3p
- hsa-miR-4722-5p
- hsa-miR-20b-5p
- hsa-miR-6738-5p
- hsa-miR-200a-3p
- hsa-miR-1247-3p
- hsa-miR-302a-3p
- hsa-miR-4711-3p
- hsa-miR-20a-5p
- hsa-miR-1827
- hsa-miR-17-5p
- hsa-miR-372-3p
- hsa-miR-4327
- hsa-miR-4796-3p
- hsa-miR-135b-5p
- hsa-miR-3622b-5p
- hsa-miR-5194
- hsa-miR-526b-3p
- hsa-miR-373-3p
- hsa-miR-485-5p
- hsa-miR-7160-5p
- hsa-miR-143-5p
- hsa-miR-6514-5p
- hsa-miR-4693-5p
- hsa-miR-1283
- hsa-miR-3609
- hsa-miR-4318
- hsa-miR-6808-5p
- hsa-let-7e-5p
- hsa-miR-6750-3p
- hsa-miR-892a
- hsa-miR-106b-5p
- hsa-miR-141-3p
- hsa-miR-302b-3p
- hsa-miR-599
- hsa-miR-135a-5p
- hsa-miR-548v
- hsa-miR-302c-3p
- hsa-miR-4478
- hsa-miR-577
- hsa-miR-205-3p
- hsa-miR-4519
- hsa-miR-6851-5p
- hsa-miR-4693-3p
- hsa-miR-873-5p
- hsa-miR-4276
- hsa-miR-3944-5p
- hsa-miR-7-5p
- hsa-miR-138-2-3p
- hsa-miR-657
- hsa-miR-6734-5p
- hsa-miR-221-3p
- hsa-miR-607
- hsa-miR-5590-3p
- hsa-miR-6511a-5p
- hsa-miR-520d-3p
- hsa-miR-520a-3p
- hsa-miR-5190
- hsa-miR-6499-3p
- hsa-miR-665
- hsa-miR-5094
- hsa-miR-940
- hsa-let-7b-5p
- hsa-miR-454-3p
- hsa-miR-302e
- hsa-miR-186-5p
